# myoclonic dystonia 11

Organism: Homo sapiens
Source: Alliance of Genome Resources disease annotations
Evidence codes: IAGP association of genotype and phenotype; IEA electronic annotation

A myoclonic dystonia that is characterized by myoclonic jerks affecting mostly proximal muscles, and has material basis in autosomal dominant inheritance of heterozygous mutation in the epsilon-sarcoglycan gene (SGCE) on chromosome 7q21.

Associated genes (1):
- SGCE (sarcoglycan epsilon): implicated, IAGP | implicated via orthology, IEA based on Sgce (Mmu)

Identifier: DOID:0090034
Synonyms: dystonia 11; DYT11; SGCE-related condition; SGCE-RELATED DISORDERS
Parent terms: is a autosomal dominant disease; is a myoclonic dystonia
